protein/peptide modification: increased (hydroxyurea)
Saccharomyces cerevisiae S288C, Saccharomyces Genome Database phenotype annotations

Parent terms: is a protein/peptide modification: increased

Genes whose perturbation gives this phenotype (2):
- CDC55 (protein phosphatase 2A regulatory subunit CDC55): reduction of function, classical genetics, alpha factor block release, increased hyperphosphorylation of Pds1p in cells treated with HU to slow cell cycle progression PMID:32591482
- GLC7 (type 1 serine/threonine-protein phosphatase catalytic subunit GLC7): unspecified, classical genetics, alpha-factor block release, increased levels of hyperphosphorylated Rad53p; similar results obtained with glc7-129 (D137A, E138A PMID:19884341; unspecified, classical genetics, alpha-factor block release, increased phosphorylation of histone H2A when DNA synthesis is inhibited PMID:19884341
